GO term: spermidine metabolic process
Species: Rattus norvegicus
Database: Gene Ontology annotations
Description: The chemical reactions and pathways involving spermidine, N-(3-aminopropyl)-1,4-diaminobutane.
Identifier: GO:0008216
Synonyms: spermidine metabolism
Parent terms: is a polyamine metabolic process
Child terms with annotated genes: spermidine biosynthetic process (3); spermidine catabolic process (2)
Aspect: biological process
Evidence codes: IBA biological aspect of ancestor; IEA electronic annotation; ISO sequence orthology

Genes annotated directly (1):
- Dhps (deoxyhypusine synthase): involved in, IBA; IEA; ISO

Further genes annotated to more specific terms (4):
Amd1, Odc1, Paox, Srm
